'de novo' cotranslational protein folding
Xenopus tropicalis, Gene Ontology annotations

The process of assisting in the correct noncovalent assembly of the ribosome-bound nascent chains of a multidomain protein whilst other parts of the protein are still being translated.

Identifier: GO:0051083
Synonyms: 'de novo' co-translational protein folding; multidomain protein assembly; nascent polypeptide association
Parent terms: is a 'de novo' protein folding
Aspect: biological process
Evidence codes: IBA biological aspect of ancestor; IEA electronic annotation

Genes annotated directly (3):
- telo2 (telomere maintenance 2): involved in, IBA
- dnajc2 (DnaJ heat shock protein family (Hsp40) member C2): acts upstream of or within, IEA | involved in, IBA
- pbdc1 (polysaccharide biosynthesis domain containing 1): involved in, IBA
